TPH1 (Homo sapiens): relations recorded in curated interaction databases

TPH1 interacts with APP (BioGRID) [PMID 21832049]; BECN1 (IntAct) [PMID 32814053]; BOD1 (IntAct) [PMID 32814053]; CFL1 (IntAct/BioGRID) [PMID 30021884]; CFTR (IntAct) [PMID 36012204]; DNAJC12 (IntAct/BioGRID) [PMID 28514442, 33961781]; GORASP2 (IntAct/BioGRID) [PMID 32296183]; MCM10 (IntAct/BioGRID) [PMID 28514442, 33961781]; MYC (IntAct) [PMID 21150319]; PRKACA (HPRD) [PMID 9109552]; PSTPIP1 (IntAct/BioGRID) [PMID 32296183]; RFWD3 (IntAct/BioGRID) [PMID 28514442, 33961781]; TPH2 (BioGRID) [PMID 33961781]; YEATS4 (IntAct/BioGRID) [PMID 28514442, 33961781]; YWHAH (HPRD) [PMID 7499362]; YWHAZ (BioGRID/HPRD) [PMID 8101440]; ZMYM6 (IntAct) [PMID 32814053].